Organism: Homo sapiens
Source: Enrichr library PheWeb 2019
Set type: genes mapped to variants associated with a trait
Resource: http://pheweb.sph.umich.edu/

Genes (21):
- MATN4 (matrilin 4)
- COX10 (cytochrome c oxidase assembly factor heme A:farnesyltransferase COX10)
- ATP11C (ATPase phospholipid transporting 11C (ATP11C blood group))
- ZNF518B (zinc finger protein 518B)
- IRAK1BP1 (interleukin 1 receptor associated kinase 1 binding protein 1)
- FFAR4 (free fatty acid receptor 4)
- SMYD3 (SET and MYND domain containing 3)
- MCM10 (minichromosome maintenance 10 replication initiation factor)
- KCNMA1 (potassium calcium-activated channel subfamily M alpha 1)
- ADAMTS9 (ADAM metallopeptidase with thrombospondin type 1 motif 9)
- CDH18 (cadherin 18)
- RBFOX2 (RNA binding fox-1 homolog 2)
- SORD (sorbitol dehydrogenase)
- GRID2IP (Grid2 interacting protein)
- PZP (PZP alpha-2-macroglobulin like)
- ULK1 (unc-51 like autophagy activating kinase 1)
- CAPN2 (calpain 2)
- HMX1 (H6 family homeobox 1)
- WDR1 (WD repeat domain 1)
- MCF2 (MCF.2 cell line derived transforming sequence)
- TLE6 (TLE family member 6, subcortical maternal complex member)

Gene set: Symptoms and disorders of the joints
